# fumarase deficiency

Organism: Xenopus tropicalis
Source: Alliance of Genome Resources disease annotations
Evidence codes: IEA electronic annotation

An amino acid metabolic disorder characterized by metabolic acidosis, elevated levels of fumaric acid in the urine, early-onset hypotonia, profound psychomotor retardation, and brain abnormalities that has material basis in homozygous or compound heterozygous mutation in FH on 1q43.

Associated genes (1):
- fh (fumarate hydratase): implicated via orthology, IEA based on FH (Hsa)

Identifier: DOID:0111261
Synonyms: FMRD; fumarate hydratase deficiency; fumaric aciduria
Parent terms: is a autosomal recessive disease; is a Muscle Hypotonia; is a Psychomotor Disorders; is a amino acid metabolic disorder
